Set: mitochondrial inner membrane (GO:0005743)
Species: Caenorhabditis elegans
Database: WormEnrichr library GO Cellular Component GeneRIF
Set type: genes linked to the term through PubMed papers that mention both

Genes (21):
- ced-4 (Cell death protein 4)
- daf-28 (uncharacterized protein)
- wah-1 (Pyr_redox_2 domain-containing protein)
- cps-6 (Endonuclease G, mitochondrial)
- moma-1 (MICOS complex subunit MIC27)
- misc-1 (Mitochondrial 2-oxoglutarate/malate carrier protein)
- let-721 (Electron transfer flavoprotein-ubiquinone oxidoreductase, mitochondrial)
- immt-2 (MICOS complex subunit MIC60-2)
- mcu-1 (Calcium uniporter protein, mitochondrial)
- phb-1 (Mitochondrial prohibitin complex protein 1)
- atfs-1 (Stress activated transcription factor atfs-1)
- daf-16 (Forkhead box protein O)
- skn-1 (BZIP domain-containing protein;Protein skinhead-1)
- fzo-1 (Transmembrane GTPase fzo-1)
- haf-1 (HAlF transporter (PGP related))
- eat-3 (Dynamin-like GTPase OPA1, mitochondrial)
- ucp-4 (UnCoupling Protein (mitochondrial substrate carrier))
- sar-1 (Small COPII coat GTPase SAR1)
- phb-2 (Mitochondrial prohibitin complex protein 2)
- ced-9 (Apoptosis regulator ced-9)
- immt-1 (MICOS complex subunit MIC60-1)
